GO term: endocytic vesicle
Species: Xenopus laevis
Database: Gene Ontology annotations
Description: A membrane-bounded intracellular vesicle formed by invagination of the plasma membrane around an extracellular substance. Endocytic vesicles fuse with early endosomes to deliver the cargo for further sorting.
Identifier: GO:0030139
Synonyms: endocytotic transport vesicle; endocytotic vesicle
Parent terms: is a cytoplasmic vesicle
Child terms with annotated genes: endocytic vesicle membrane (39); clathrin-coated endocytic vesicle (4); phagocytic vesicle (48)
Aspect: cellular component
Evidence codes: ISS sequence or structural similarity

Genes annotated directly (1):
- arf6.2.S (ADP ribosylation factor 6 S homeolog): located in, ISS

Further genes annotated to more specific terms (52):
- ap2a1.L (adaptor related protein complex 2 subunit alpha 1 L homeolog)
- ap2a2.L (adaptor related protein complex 2 subunit alpha 2 L homeolog)
- ap2s1.L (adaptor related protein complex 2 subunit sigma 1 L homeolog)
- appl1.L (adaptor protein, phosphotyrosine interacting with PH domain and leucine zipper 1 L homeolog)
- appl1.S (adaptor protein, phosphotyrosine interacting with PH domain and leucine zipper 1 S homeolog)
- appl2.L (adaptor protein, phosphotyrosine interacting with PH domain and leucine zipper 2 L homeolog)
- dnm1.S (dynamin 1 S homeolog)
- dnm2.L (dynamin 2 L homeolog)
- dnm2.S (dynamin 2 S homeolog)
- inpp5b.L (inositol polyphosphate-5-phosphatase B L homeolog)
- lmbrd1.L (LMBR1 domain containing 1 L homeolog)
- MGC75872.S (uncharacterized protein MGC75872 S homeolog)
- mtmr4.L (myotubularin related protein 4 L homeolog)
- mtor.L (mechanistic target of rapamycin kinase L homeolog)
- ocrl.L (oculocerebrorenal syndrome of Lowe L homeolog)
- ocrl.S (oculocerebrorenal syndrome of Lowe S homeolog)
- pikfyve.L (phosphoinositide kinase, FYVE finger containing L homeolog)
- rab10.L (RAB10, member RAS oncogene family L homeolog)
- rab11a.L (RAB11A, member RAS oncogene family L homeolog)
- rab11a.S (RAB11A, member RAS oncogene family S homeolog)
- rab11b.2.L (RAB11B, member RAS oncogene family, gene 2 L homeolog)
- rab11b.2.S (RAB11B, member RAS oncogene family, gene 2 S homeolog)
- rab11b.L (RAB11B, member RAS oncogene family gene 1 L homeolog)
- rab11b.S (RAB11B, member RAS oncogene family gene 1 S homeolog)
- rab14.S (RAB14, member RAS oncogene family S homeolog)
- rab20.L (RAB20, member RAS oncogene family L homeolog)
- rab20.S (RAB20, member RAS oncogene family S homeolog)
- rab22a.L (RAB22A, member RAS oncogene family L homeolog)
- rab22a.S (RAB22A, member RAS oncogene family S homeolog)
- rab23.S (RAB23, member RAS oncogene family S homeolog)
- rab31.S (RAB31, member RAS oncogene family S homeolog)
- rab34.L (RAB34, member RAS oncogene family L homeolog)
- rab34.S (RAB34, member RAS oncogene family S homeolog)
- rab43.S (RAB43, member RAS oncogene family S homeolog)
- rab7b.L (RAB7B, member RAS oncogene family L homeolog)
- rab7b.S (RAB7B, member RAS oncogene family S homeolog)
- rab8a.L (RAB8A, member RAS oncogene family L homeolog)
- rab8b.L (RAB8B, member RAS oncogene family L homeolog)
- rab8b.S (RAB8B, member RAS oncogene family S homeolog)
- rab9a.L (RAB9A, member RAS oncogene family L homeolog)
- rab9a.S (RAB9A, member RAS oncogene family S homeolog)
- rab9b.L (RAB9B, member RAS oncogene family L homeolog)
- rab9b.S (RAB9B, member RAS oncogene family S homeolog)
- slc15a2.L (solute carrier family 15 member 2 L homeolog)
- slc15a2.S (solute carrier family 15 member 2 S homeolog)
- slc48a1.L (solute carrier family 48 (heme transporter), member 1 L homeolog)
- slc48a1.S (solute carrier family 48 (heme transporter), member 1 S homeolog)
- snx3.L (sorting nexin 3 L homeolog)
- snx3.S (sorting nexin 3 S homeolog)
- syt7.L (synaptotagmin 7 L homeolog)
- vamp7.L (vesicle associated membrane protein 7 L homeolog)
- vamp7.S (vesicle associated membrane protein 7 S homeolog)
